Organism: Saccharomyces cerevisiae
Source: TFLink, small-scale evidence (part 1 of 2)

Targets (152):
- -: northern blot [Yeastract]; PMID 24170807, 15948949
- ACO1: array technology/partial DNA sequence identification by hybridization,experimental interaction detection,full identification by RNA sequencing [Yeastract]; PMID 30354837, 21119627, 24170807, 19346491
- ACO2: array technology/partial DNA sequence identification by hybridization,chromatin immunoprecipitation array,chromatin immunoprecipitation assay,experimental interaction detection [GTRD,Yeastract]; PMID 12399584, 17224918, 29628310, 19346491, 11390663, 15343339 and 6 more
- ADE1: array technology/partial DNA sequence identification by hybridization,experimental interaction detection,northern blot [Yeastract]; PMID 15843968, 19346491, 11390663, 15948949, 8336737, 15274137 and 2 more
- ADE2: array technology/partial DNA sequence identification by hybridization,northern blot,tag visualisation by enzyme assay [Yeastract]; PMID 19346491, 8299166, 15948949, 22114689, 24170807
- ADE3: array technology/partial DNA sequence identification by hybridization,chromatin immunoprecipitation array,chromatin immunoprecipitation assay,experimental interaction detection,northern blot [GTRD,Yeastract]; PMID 17224918, 29628310, 19346491, 11390663, 15343339, 16880382 and 5 more
- ADE4: array technology/partial DNA sequence identification by hybridization,enzymatic study,northern blot [Yeastract]; PMID 1939099, 24170807, 8336737, 19346491
- ADE57 (bifunctional aminoimidazole ribotide synthase/glycinamide ribotide synthase): array technology/partial DNA sequence identification by hybridization,chromatin immunoprecipitation array,chromatin immunoprecipitation assay,experimental interaction detection,northern blot [GTRD,Yeastract]; PMID 17224918, 19346491, 8336737, 15274137, 27924024, 24170807
- ADE6: array technology/partial DNA sequence identification by hybridization,experimental interaction detection [Yeastract]; PMID 15274137, 24170807, 19346491
- ADE8: array technology/partial DNA sequence identification by hybridization,northern blot [Yeastract]; PMID 11390663, 24170807, 8336737, 19346491
- ADH1: array technology/partial DNA sequence identification by hybridization,experimental interaction detection [Yeastract]; PMID 15274137, 24170807, 19346491
- ADH5: array technology/partial DNA sequence identification by hybridization,chromatin immunoprecipitation array,chromatin immunoprecipitation assay,experimental interaction detection,full identification by RNA sequencing [GTRD,Yeastract]; PMID 21119627, 17224918, 29628310, 19346491, 15343339, 20385592 and 9 more
- AFG2: array technology/partial DNA sequence identification by hybridization,chromatin immunoprecipitation assay,experimental interaction detection [GTRD,Yeastract]; PMID 15274137, 27924024, 24170807, 19346491
- ALD6: array technology/partial DNA sequence identification by hybridization,chromatin immunoprecipitation array,experimental interaction detection [Yeastract]; PMID 24170807, 21119627, 17224918, 19346491
- AQR1: array technology/partial DNA sequence identification by hybridization,chromatin immunoprecipitation array,chromatin immunoprecipitation assay,tag visualisation by enzyme assay [GTRD,Yeastract]; PMID 17224918, 15343339, 15590823, 28878244, 27924024, 24170807 and 1 more
- ARG1: array technology/partial DNA sequence identification by hybridization,chromatin immunoprecipitation array,chromatin immunoprecipitation assay,experimental interaction detection,full identification by RNA sequencing,northern blot,tag visualisation by enzyme assay [GTRD,Yeastract]; PMID 23275543, 16880382, 22341443, 12024015, 27924024, 26602697 and 22 more
- ARG3: array technology/partial DNA sequence identification by hybridization,chromatin immunoprecipitation array,chromatin immunoprecipitation assay,reverse transcription pcr [GTRD,Yeastract]; PMID 22195967, 23275543, 16880382, 27924024, 15843968, 22252319 and 14 more
- ARG4: array technology/partial DNA sequence identification by hybridization,chromatin immunoprecipitation array,chromatin immunoprecipitation assay,full identification by RNA sequencing,northern blot [GTRD,Yeastract]; PMID 20385592, 23275543, 16880382, 27924024, 26602697, 21119627 and 16 more
- ARG56: array technology/partial DNA sequence identification by hybridization,chromatin immunoprecipitation array,chromatin immunoprecipitation assay,experimental interaction detection,reverse transcription pcr [GTRD,Yeastract]; PMID 12399584, 30011030, 17224918, 29628310, 19346491, 11390663 and 9 more
- ARG81: array technology/partial DNA sequence identification by hybridization,enzymatic study [Yeastract]; PMID 8455631, 24170807, 19346491
- ARN1: array technology/partial DNA sequence identification by hybridization,quantitative reverse transcription pcr [Yeastract]; PMID 29626156, 21119627, 24170807, 19346491
- ARN2: array technology/partial DNA sequence identification by hybridization,quantitative reverse transcription pcr [Yeastract]; PMID 29626156, 21119627, 24170807, 19346491
- ARO2: array technology/partial DNA sequence identification by hybridization,chromatin immunoprecipitation assay,footprinting [GTRD,Yeastract]; PMID 19346491, 11390663, 29628310, 23275543, 27924024, 24170807 and 2 more
- ARO3: array technology/partial DNA sequence identification by hybridization,chromatin immunoprecipitation array,chromatin immunoprecipitation assay,full identification by RNA sequencing,northern blot [GTRD,Yeastract]; PMID 12399584, 21119627, 17224918, 29628310, 19346491, 11390663 and 10 more
- ARO4: array technology/partial DNA sequence identification by hybridization,chromatin immunoprecipitation array,chromatin immunoprecipitation assay,experimental interaction detection [GTRD,Yeastract]; PMID 12399584, 21119627, 17224918, 22252319, 29628310, 19346491 and 10 more
- ARO8: array technology/partial DNA sequence identification by hybridization,chromatin immunoprecipitation array,chromatin immunoprecipitation assay,experimental interaction detection [Yeastract]; PMID 17224918, 19346491, 11390663, 29628310, 15343339, 23275543 and 3 more
- ARP2: array technology/partial DNA sequence identification by hybridization,experimental interaction detection [Yeastract]; PMID 15274137, 24170807, 19346491
- ASC1: array technology/partial DNA sequence identification by hybridization,experimental interaction detection,full identification by RNA sequencing [Yeastract]; PMID 30354837, 15274137, 24170807, 19346491
- ASN1: array technology/partial DNA sequence identification by hybridization,chromatin immunoprecipitation array,chromatin immunoprecipitation assay,reverse transcription pcr,tag visualisation by enzyme assay [GTRD,Yeastract]; PMID 12399584, 30011030, 17224918, 29628310, 19108609, 19346491 and 9 more
- ASN2: array technology/partial DNA sequence identification by hybridization,chromatin immunoprecipitation array,chromatin immunoprecipitation assay,experimental interaction detection,tag visualisation by enzyme assay [GTRD,Yeastract]; PMID 17224918, 19346491, 11390663, 23275543, 16880382, 28878244 and 5 more
- ATG1: array technology/partial DNA sequence identification by hybridization,chromatin immunoprecipitation array,chromatin immunoprecipitation assay,reverse transcription pcr [GTRD,Yeastract]; PMID 17224918, 19346491, 29628310, 11390663, 15343339, 23275543 and 6 more
- ATG41: array technology/partial DNA sequence identification by hybridization,chromatin immunoprecipitation array,chromatin immunoprecipitation assay,quantitative reverse transcription pcr [GTRD,Yeastract]; PMID 21119627, 26565778, 17224918, 19346491, 29628310, 15343339 and 7 more
- ATO3: array technology/partial DNA sequence identification by hybridization,chromatin immunoprecipitation assay,full identification by RNA sequencing,northern blot [GTRD,Yeastract]; PMID 21119627, 19346491, 30354837, 28878244, 12966084, 27924024 and 2 more
- ATP3: array technology/partial DNA sequence identification by hybridization,full identification by RNA sequencing,reverse transcription pcr [Yeastract]; PMID 19346491, 18417611, 30354837, 16880382, 24170807
- ATR1: array technology/partial DNA sequence identification by hybridization,chromatin immunoprecipitation array,chromatin immunoprecipitation assay,northern blot,reverse transcription pcr,tag visualisation by enzyme assay [GTRD,Yeastract]; PMID 21119627, 17224918, 11113177, 29628310, 19346491, 9287330 and 8 more
- BAT1: array technology/partial DNA sequence identification by hybridization,chromatin immunoprecipitation assay,northern blot [GTRD,Yeastract]; PMID 19346491, 29628310, 11390663, 28912343, 20385592, 23275543 and 5 more
- BNA1: array technology/partial DNA sequence identification by hybridization,chromatin immunoprecipitation array,chromatin immunoprecipitation assay,experimental interaction detection,full identification by RNA sequencing [GTRD,Yeastract]; PMID 12399584, 21119627, 17224918, 15843968, 29628310, 19346491 and 9 more
- CAR1: array technology/partial DNA sequence identification by hybridization,chromatin immunoprecipitation array,chromatin immunoprecipitation assay,enzymatic study [GTRD,Yeastract]; PMID 12399584, 17224918, 19346491, 15343339, 23275543, 8455631 and 3 more
- CCT5: array technology/partial DNA sequence identification by hybridization,experimental interaction detection [Yeastract]; PMID 15274137, 24170807, 19346491
- CCT6: array technology/partial DNA sequence identification by hybridization,experimental interaction detection [Yeastract]; PMID 15274137, 24170807, 19346491
- CCT8: array technology/partial DNA sequence identification by hybridization,chromatin immunoprecipitation assay,experimental interaction detection [GTRD,Yeastract]; PMID 15843968, 19346491, 15274137, 27924024, 24170807
- CFF1: array technology/partial DNA sequence identification by hybridization,experimental interaction detection [Yeastract]; PMID 15274137, 23275543, 24170807, 19346491
- CIS3: array technology/partial DNA sequence identification by hybridization,northern blot [Yeastract]; PMID 15843968, 23275543, 24170807, 19346491
- CIT1: array technology/partial DNA sequence identification by hybridization,experimental interaction detection [Yeastract]; PMID 21119627, 24170807, 19346491
- CLN2: array technology/partial DNA sequence identification by hybridization,western blot [Yeastract]; PMID 24170807, 20233714, 18045534, 19346491
- COQ5: array technology/partial DNA sequence identification by hybridization,experimental interaction detection,full identification by RNA sequencing [Yeastract]; PMID 21119627, 19346491, 30354837, 15274137, 24170807
- COR1: array technology/partial DNA sequence identification by hybridization,chromatin immunoprecipitation array,chromatin immunoprecipitation assay,reverse transcription pcr [GTRD,Yeastract]; PMID 21119627, 17224918, 18417611, 15343339, 27924024, 24170807
- CPA1: array technology/partial DNA sequence identification by hybridization,chromatin immunoprecipitation array,chromatin immunoprecipitation assay,tag visualisation by enzyme assay [GTRD,Yeastract]; PMID 12399584, 17224918, 19346491, 11390663, 15343339, 23275543 and 5 more
- CPA2: array technology/partial DNA sequence identification by hybridization,chromatin immunoprecipitation array,chromatin immunoprecipitation assay,experimental interaction detection,tag visualisation by enzyme assay [GTRD,Yeastract]; PMID 23275543, 16880382, 2689869, 27924024, 26602697, 21119627 and 14 more
- CRN1: array technology/partial DNA sequence identification by hybridization,experimental interaction detection [Yeastract]; PMID 15274137, 24170807, 19346491
- CTS1: array technology/partial DNA sequence identification by hybridization,full identification by RNA sequencing,northern blot [Yeastract]; PMID 30354837, 15843968, 24170807, 19346491
- CWP2: full identification by RNA sequencing,northern blot [Yeastract]; PMID 15843968, 24170807, 30354837
- CYS3: array technology/partial DNA sequence identification by hybridization,experimental interaction detection [Yeastract]; PMID 15274137, 23275543, 24170807, 19346491
- CYS4: array technology/partial DNA sequence identification by hybridization,chromatin immunoprecipitation assay,experimental interaction detection [GTRD,Yeastract]; PMID 15274137, 27924024, 24170807, 19346491
- DAL1: array technology/partial DNA sequence identification by hybridization,chromatin immunoprecipitation assay,northern blot [Yeastract]; PMID 21119627, 19346491, 21184740, 11244074, 24170807, 20233714
- DAL5: array technology/partial DNA sequence identification by hybridization,chromatin immunoprecipitation assay,northern blot [Yeastract]; PMID 21119627, 19346491, 21184740, 11244074, 24170807, 20233714
- DSK2: array technology/partial DNA sequence identification by hybridization,experimental interaction detection,full identification by RNA sequencing [Yeastract]; PMID 15843968, 19346491, 30354837, 15274137, 24170807, 20233714
- ENO1: array technology/partial DNA sequence identification by hybridization,experimental interaction detection,full identification by RNA sequencing [Yeastract]; PMID 30354837, 21119627, 24170807, 19346491
- ENO2: array technology/partial DNA sequence identification by hybridization,experimental interaction detection,full identification by RNA sequencing [Yeastract]; PMID 30354837, 15274137, 24170807, 19346491
- ERG13: array technology/partial DNA sequence identification by hybridization,experimental interaction detection [Yeastract]; PMID 15274137, 24170807, 19346491
- ESA1: array technology/partial DNA sequence identification by hybridization,western blot [Yeastract]; PMID 24170807, 21183953, 19346491
- FBA1: array technology/partial DNA sequence identification by hybridization,chromatin immunoprecipitation array,chromatin immunoprecipitation assay,experimental interaction detection,full identification by RNA sequencing [GTRD,Yeastract]; PMID 15843968, 17224918, 19346491, 30354837, 15274137, 27924024 and 1 more
- FHL1: array technology/partial DNA sequence identification by hybridization,western blot [Yeastract]; PMID 24170807, 21119627, 21183953, 19346491
- FIT2: array technology/partial DNA sequence identification by hybridization,quantitative reverse transcription pcr [Yeastract]; PMID 15843968, 21119627, 19346491, 29626156, 20385592, 24170807
- FIT3: array technology/partial DNA sequence identification by hybridization,quantitative reverse transcription pcr [Yeastract]; PMID 29626156, 20385592, 24170807, 19346491
- FLO11: array technology/partial DNA sequence identification by hybridization,chromatin immunoprecipitation assay,full identification by RNA sequencing,tag visualisation by enzyme assay [Yeastract]; PMID 23794510, 15843968, 21111745, 21119627, 19346491, 25922832 and 3 more
- FRE1: array technology/partial DNA sequence identification by hybridization,reverse transcription pcr [Yeastract]; PMID 18417611, 21119627, 24170807, 19346491
- FTR1: array technology/partial DNA sequence identification by hybridization,full identification by RNA sequencing,quantitative reverse transcription pcr [Yeastract]; PMID 29626156, 30354837, 24170807, 19346491
- GCN20 (putative AAA family ATPase GCN20): array technology/partial DNA sequence identification by hybridization,chromatin immunoprecipitation assay,experimental interaction detection [GTRD,Yeastract]; PMID 15274137, 27924024, 24170807, 19346491
- GCV3: array technology/partial DNA sequence identification by hybridization,chromatin immunoprecipitation assay,northern blot [GTRD,Yeastract]; PMID 15843968, 19346491, 15948949, 27924024, 24170807
- GCY1: array technology/partial DNA sequence identification by hybridization,chromatin immunoprecipitation assay,full identification by RNA sequencing,reverse transcription pcr [GTRD,Yeastract]; PMID 21119627, 19346491, 18417611, 30354837, 27924024, 24170807
- GDH1: array technology/partial DNA sequence identification by hybridization,tag visualisation by enzyme assay [Yeastract]; PMID 19346491, 23275543, 24170807, 20233714, 12054566
- GLN1 (glutamate--ammonia ligase): array technology/partial DNA sequence identification by hybridization,experimental interaction detection,reverse transcription pcr [Yeastract]; PMID 30011030, 19346491, 23275543, 15274137, 22114689, 24170807 and 1 more
- GLT1: array technology/partial DNA sequence identification by hybridization,chromatin immunoprecipitation array,chromatin immunoprecipitation assay,northern blot,tag visualisation by enzyme assay [GTRD,Yeastract]; PMID 12399584, 17224918, 29628310, 16553884, 19346491, 15343339 and 7 more
- GLY1: array technology/partial DNA sequence identification by hybridization,chromatin immunoprecipitation array,chromatin immunoprecipitation assay,experimental interaction detection,tag visualisation by enzyme assay [GTRD,Yeastract]; PMID 17224918, 19346491, 29628310, 11390663, 19224916, 23275543 and 5 more
- HAC1: array technology/partial DNA sequence identification by hybridization,reverse transcription pcr [Yeastract]; PMID 23794510, 19346491, 23275543, 24170807, 20233714
- HAL1: array technology/partial DNA sequence identification by hybridization,tag visualisation by enzyme assay [Yeastract]; PMID 11113177, 21119627, 19346491, 16880382, 24170807, 20233714

Transcription factor: GCN4 (amino acid starvation-responsive transcription factor GCN4)
